Organism: Danio rerio
Source: Alliance of Genome Resources disease annotations
Evidence codes: IEA electronic annotation

Associated genes (15):
- cxcl8b.3 (C-X-C motif chemokine ligand 8b, tandem duplicate 3): marker via orthology, IEA based on PPBP (Hsa)
- si:ch73-208g10.1 (si:ch73-208g10.1): marker via orthology, IEA based on Icam1 (Rno)
- vcam1b (vascular cell adhesion molecule 1b): marker via orthology, IEA based on Vcam1 (Rno)
- apoeb (apolipoprotein Eb): implicated via orthology, IEA based on Apoe (Rno)
- apoea (apolipoprotein Ea): implicated via orthology, IEA based on Apoe (Rno)
- selp (selectin P): marker via orthology, IEA based on Sele (Rno)
- abca1b (ATP binding cassette subfamily A member 1b): marker via orthology, IEA based on ABCA1 (Hsa)
- icam3 (intercellular adhesion molecule 3): marker via orthology, IEA based on Icam1 (Rno)
- ldlrb (low density lipoprotein receptor b): implicated via orthology, IEA based on Ldlr (Rno)
- myocd (myocardin): marker via orthology, IEA based on MYOCD (Hsa)
- sele (selectin E): marker via orthology, IEA based on Sele (Rno)
- abca1a (ATP binding cassette subfamily A member 1a): marker via orthology, IEA based on ABCA1 (Hsa)
- edn1 (endothelin 1): implicated via orthology, IEA based on EDN1 (Hsa)
- ldlra (low density lipoprotein receptor a): implicated via orthology, IEA based on Ldlr (Rno)
- capn1 (calpain 1): marker via orthology, IEA based on Capn1 (Rno)

Disease: aortic atherosclerosis
An atherosclerosis of the aorta.
Identifier: DOID:10230
Synonyms: atherosclerosis of aorta
Parent terms: is a atherosclerosis; is a aortic disease
